Organism: Homo sapiens
Source: Enrichr library PFOCR Pathways 2023
Set type: genes read from a pathway figure of a published paper
Resource: https://pfocr.wikipathways.org/

Genes (10):
- LRRK2 (leucine rich repeat kinase 2)
- SREBF1 (sterol regulatory element binding transcription factor 1)
- ATP13A2 (ATPase cation transporting 13A2)
- ALDH1A1 (aldehyde dehydrogenase 1 family member A1)
- ALDH2 (aldehyde dehydrogenase 2 family member)
- PINK1 (PTEN induced kinase 1)
- GAPDH (glyceraldehyde-3-phosphate dehydrogenase)
- GBA1 (glucosylceramidase beta 1)
- TFEB (transcription factor EB)
- GAPDH-PS15

Gene set: PMC5897151 F3
Study: PMC5897151
